Organism: Xenopus laevis
Source: Gene Ontology annotations
Aspect: biological process
Evidence codes: IEA electronic annotation

Genes annotated directly (1):
- rrm1.L (ribonucleotide reductase M1 L homeolog): acts upstream of or within, IEA

GO term: positive regulation of G0 to G1 transition
A cell cycle process that activates or increases the rate or extent of the transition from the G0 quiescent state to the G1 phase.
Identifier: GO:0070318
Parent terms: is a regulation of G0 to G1 transition; is a positive regulation of cell cycle process
Regulates: positively regulates G0 to G1 transition
